YKG-1
Homo sapiens, Enrichr library DepMap WG CRISPR Screens Broad CellLines 2019

Set type: genes whose CRISPR knockout reduces the fitness of a cancer cell line
Resource: https://depmap.org/

Genes (320):
CKAP2, WHAMM, BAZ1B, POMP, KRTAP5-9, TBC1D20, RHEB, HNRNPCL1, SCGB1D1, UCHL5, ATXN7L3, DDN, DET1, PUS3, GPR137, APOC1, DROSHA, ATP5PB, PA2G4, PCNX3, AMFR, PPME1, CPD, DLG5, CBFB,
TDP2, GEMIN2, LCN10, GOLGA8N, ATP5MC1, VPS54, TRIM28, SFR1, USP17L5, H2AC14, PIGT, FABP5, ITGAV, ZFR, KCNJ4, TXN2, FOXK1, GOLGA6L10, EXOC2, PIGS, WDR83, CCDC137, FAM120A2P, WBP1L, PDCL,
CDK4, HSD17B4, CCDC144NL, UBIAD1, MED27, ATP5F1A, ABT1, SLC35G6, ADAMTS7, FASN, ARID1B, MEN1, LIN54, ACSL3, TRIM49C, GOLGA2, EXT1, PIGH, MRM2, CBLN1, PSME3, BPTF, SREBF1, ADAM11, DCAF4,
AGO1, PXN, TEAD4, WDTC1, ILK, EAPP, DIDO1, PIGO, TBP, ACTL7A, EXT2, BBLN, UBALD2, USE1, ACOT12, CTC1, TOMM70, UBALD1, GPAT2, RSAD1, VWA1, RANBP3, TAF13, MET, LIN52,
MOK, FOSL1, CCDC144A, ZSWIM7, MRPL48, DPH2, GABPB1, COP1, MRPL22, MRPS2, POLQ, LTBP3, EAF1, HCRTR1, ZC3H13, NIPBL, HERC2, SLC1A5, REXO2, PAXIP1, IER3IP1, BRD2, PDCD6IP, SMG8, ZNF335,
PDS5A, GOLGA6L6, C1orf74, PRAMEF5, TIPARP, UFSP2, TEAD1, LIMS1, DDX28, SEPHS1, JOSD1, GAB1, ABCG1, POLR1G, ZACN, ATP5MG, RAB18, KMT2B, TMED10, NPIPA5, KLF7, UBE2Z, ANKRD11, BLTP2, MIMS1,
CTDNEP1, SOX9, KRTAP4-7, CCND3, EIF3J, DPH5, ZC3H10, GPI, ACLY, SET, NSUN4, RPL35A, ALG12, IPO5, HEATR3, STAG1, TECPR2, BTF3, XYLT2, GGT1, MRM3, HS6ST1, PEX1, WWTR1, NDST1,
SCAF4, NDUFAF7, CCDC6, RAB10, PTMA, NUP50, CELF1, HNRNPA2B1, NGRN, ATG2A, PRODH, SYT15, ZNF629, BRAT1, MRPL51, METTL23, ELP4, POTEH, BMPR1A, KRTAP10-9, CYFIP1, OPA1, UBE4B, UBE2C, TAF12,
H2BC18, IGSF3, C3orf38, TMEM240, COIL, UPF3A, GGNBP2, ESPN, OR4N2, ASS1, ITGB5, SPAG5, CYB5B, MED31, MTG1, MRPL46, C12orf56, OLFML2A, PEF1, GET4, FURIN, NDUFS1, PGAP2, SAA1, KIF15,
DGCR8, GNAQ, TBC1D28, FLII, MRPS18C, OVCA2, RBX1, ARPC2, ELMO2, MRPL23, DPPA5, SLC31A1, WDR48, LENG1, PUM1, CSH2, SCYL1, ACD, CAMLG, TMEM167A, EMC6, TAF3, ANKS6, NUP58, CENPP,
TAF6L, KMT5A, TSC22D2, DDI2, KCTD10, SLC35B2, PTAR1, GTF3C3, RNF123, MRPL44, ACTR5, ADAT3, AAAS, STN1, NPM3, ARHGAP11B, ASNS, CRK, PIGV, KRTAP9-8, DPH1, TAF4, XPOT, CEP55, YIPF5,
FOXA2, TVP23C, SYNCRIP, SSB, C19orf25, COG6, DERL2, RNASEH2A, RFC1, NUFIP1, ZNF622, NGLY1, PDK2, TRMT61A, POC1A, RPUSD3, INO80B, SLC30A9, TNS3, KCNK4, CEP152, MRPS30, UTP6, TIGD1, DPF2,
NOA1, LRRC75A, COG7, MT2A, ABCB10, XRCC1, TLCD1, RFFL, APC, RPUSD4, SRD5A3, LARP1, DAXX, TRUB2, SLX9, BOD1L1, COX18, USP1, MRPL1, WDR54
